mature chylomicron (GO:0034359)
Homo sapiens, miEAA, GO Annotations indirect mature

microRNAs (11):
hsa-miR-1911-5p, hsa-miR-499b-5p, hsa-miR-500b-3p, hsa-miR-502-5p, hsa-miR-548p, hsa-miR-624-5p, hsa-miR-6784-3p, hsa-miR-6862-3p, hsa-miR-6869-5p, hsa-miR-7151-5p, hsa-miR-885-5p
